Organism: Sus scrofa
Source: Gene Ontology annotations
Aspect: molecular function
Evidence codes: IEA electronic annotation

Genes annotated directly (1):
- GRB2 (growth factor receptor bound protein 2): enables, IEA

GO term: guanyl-nucleotide exchange factor adaptor activity
The binding activity of a molecule that brings together a guanyl-nucleotide exchange factor and one or more other proteins, permitting them to function in a coordinated way.
Identifier: GO:0005091
Parent terms: is a protein-macromolecule adaptor activity; is a GTPase regulator activity
